GO term: lens morphogenesis in camera-type eye
Species: Danio rerio
Database: Gene Ontology annotations
Description: The process in which the anatomical structures of the lens are generated and organized. The lens is a transparent structure in the eye through which light is focused onto the retina. An example of this process is found in Mus musculus.
Identifier: GO:0002089
Synonyms: lens morphogenesis; lens morphogenesis in camera-style eye
Parent terms: is a anatomical structure morphogenesis; part of lens development in camera-type eye; part of camera-type eye morphogenesis
Child terms with annotated genes: lens fiber cell morphogenesis (4)
Aspect: biological process
Evidence codes: IBA biological aspect of ancestor; IGI genetic interaction; IMP mutant phenotype; ISS sequence or structural similarity

Genes annotated directly (10):
- fn1a (fibronectin 1a): acts upstream of or within, IMP PMID:23097490
- hsf4 (heat shock transcription factor 4): acts upstream of or within, IMP PMID:22587838
- htr1fa (5-hydroxytryptamine receptor 1Fa): acts upstream of or within, IMP PMID:33418061
- htr1fb (5-hydroxytryptamine receptor 1Fb): acts upstream of or within, IMP PMID:33418061
- mab21l2 (mab-21-like 2): acts upstream of or within, IMP PMID:31037784
- pax6b (paired box 6b): acts upstream of or within, IMP PMID:20177065
- tapt1a (transmembrane anterior posterior transformation 1a): acts upstream of or within, IGI with ZFIN:ZDB-GENO-240814-1 PMID:36697720
- tapt1b (transmembrane anterior posterior transformation 1b): acts upstream of or within, IGI with ZFIN:ZDB-GENO-240814-1 PMID:36697720
- tdrd7a (tudor domain containing 7 a): involved in, ISS; IBA
- tdrd7b (tudor domain containing 7 b): involved in, ISS; IBA

Further genes annotated to more specific terms (3):
- atf4a (activating transcription factor 4a)
- pikfyve (phosphoinositide kinase, FYVE finger containing)
- prox1a (prospero homeobox 1a)
